cell leading edge (GO:0031252)
Mus musculus, miEAA, GO Annotations indirect mature

microRNAs (114):
mmu-miR-181a-5p, mmu-miR-500-3p, mmu-miR-1b-3p, mmu-miR-3102-5p, mmu-miR-344c-3p, mmu-miR-24-3p, mmu-miR-29a-3p, mmu-miR-34b-3p, mmu-miR-709, mmu-miR-1a-3p, mmu-miR-142a-3p, mmu-let-7b-5p, mmu-miR-466q, mmu-miR-125b-5p, mmu-miR-34b-5p, mmu-miR-376c-3p, mmu-miR-741-3p, mmu-miR-125a-5p, mmu-miR-5113, mmu-miR-125b-2-3p, mmu-miR-133a-3p, mmu-miR-344-3p, mmu-miR-876-5p, mmu-miR-326-3p, mmu-miR-466d-5p,
mmu-miR-466b-3p, mmu-miR-1931, mmu-miR-881-3p, mmu-miR-432, mmu-miR-3065-5p, mmu-miR-150-5p, mmu-miR-1950, mmu-miR-546, mmu-miR-466p-3p, mmu-miR-686, mmu-miR-582-5p, mmu-miR-466a-3p, mmu-miR-466o-3p, mmu-miR-466i-3p, mmu-miR-9-5p, mmu-miR-1912-3p, mmu-miR-297a-5p, mmu-miR-693-3p, mmu-miR-324-3p, mmu-miR-301b-3p, mmu-miR-124-3p, mmu-miR-19b-3p, mmu-miR-590-3p, mmu-miR-204-5p, mmu-miR-3079-5p,
mmu-miR-362-3p, mmu-miR-362-5p, mmu-miR-532-5p, mmu-miR-450b-5p, mmu-miR-7b-5p, mmu-miR-466m-3p, mmu-miR-149-5p, mmu-miR-451a, mmu-miR-200a-3p, mmu-miR-329-3p, mmu-miR-5098, mmu-miR-5110, mmu-miR-15a-5p, mmu-miR-126a-3p, mmu-miR-1199-5p, mmu-miR-194-5p, mmu-miR-1968-5p, mmu-miR-654-3p, mmu-miR-298-5p, mmu-miR-543-3p, mmu-miR-1892, mmu-miR-200b-3p, mmu-miR-409-5p, mmu-miR-466l-5p, mmu-miR-126a-5p,
mmu-miR-466d-3p, mmu-miR-466k, mmu-miR-3097-5p, mmu-miR-1896, mmu-miR-380-3p, mmu-miR-1894-3p, mmu-miR-211-5p, mmu-miR-1b-5p, mmu-miR-1930-5p, mmu-miR-425-5p, mmu-miR-758-3p, mmu-miR-466i-5p, mmu-miR-224-5p, mmu-miR-511-5p, mmu-miR-674-5p, mmu-miR-3098-5p, mmu-miR-5128, mmu-miR-3473d, mmu-miR-223-3p, mmu-miR-3087-3p, mmu-miR-145a-5p, mmu-miR-3470a, mmu-miR-351-5p, mmu-miR-129-5p, mmu-miR-3471,
mmu-miR-3473c, mmu-miR-26a-5p, mmu-miR-17-5p, mmu-miR-340-5p, mmu-miR-702-3p, mmu-miR-30e-5p, mmu-miR-136-5p, mmu-miR-320-3p, mmu-miR-466f-3p, mmu-miR-541-5p, mmu-miR-22-3p, mmu-miR-501-3p, mmu-miR-330-5p, mmu-miR-466c-3p
